# spindle organization

Organism: Candida dubliniensis CD36
Source: Gene Ontology annotations
Aspect: biological process
Evidence codes: IEA electronic annotation

A process that is carried out at the cellular level which results in the assembly, arrangement of constituent parts, or disassembly of the spindle, the array of microtubules and associated molecules that forms between opposite poles of a eukaryotic cell during DNA segregation and serves to move the duplicated chromosomes apart.

Genes annotated directly (1):
- CD36_34770 (uncharacterized protein): acts upstream of or within, IEA

Further genes annotated to more specific terms (10):
AFL1, CD36_29310, CD36_32280, CMD1, KAR3, NUF2, SPC98, TUB1, TUB4, YPT31

Identifier: GO:0007051
Synonyms: spindle organisation
Parent terms: is a microtubule cytoskeleton organization; is a cell cycle process
Child terms with annotated genes: meiotic spindle organization (4); mitotic spindle organization (9); microtubule anchoring at spindle pole body (2); spindle assembly (8); spindle elongation (4)
